# BAGR

Organism: Caenorhabditis elegans
Source: Alliance of Genome Resources curated wild-type expression

Neuron, ciliated ending in head, no supporting cells, associated with ILso

Genes expressed here (85):
- alr-1 (Homeobox ARX homolog alr-1): (L4 larva Ce, in situ reporter) PMID:32814896
- arcp-1 (ANK_REP_REGION domain-containing protein): (Nematoda Life Stage, in situ reporter) PMID:31757604
- arrd-4 (Arrestin C-terminal-like domain-containing protein): (Nematoda Life Stage, in situ reporter) PMID:33378642
- cah-2 (Putative carbonic anhydrase-like protein 2): (Nematoda Life Stage, in situ reporter) PMID:21435556
- ceh-100 (Homeobox domain-containing protein): (L4 larva Ce, expression assay) PMID:32814896
- ceh-21 (Homeobox protein ceh-21): (L4 larva Ce, in situ reporter) PMID:32814896
- ceh-23 (Homeobox protein ceh-23): (L4 larva Ce, expression assay) PMID:32814896
- ceh-30 (Homeobox protein ceh-30): (L4 larva Ce, in situ reporter) PMID:32814896
- ceh-37 (Homeobox domain-containing protein;Homeobox protein ceh-37): (L4 larva Ce, expression assay) PMID:32814896
- ceh-38 (Homeobox protein ceh-38;One cut domain family member): (L4 larva Ce, in situ reporter) PMID:32814896
- ceh-39 (Homeobox protein ceh-39): (L4 larva Ce, in situ reporter) PMID:32814896
- ceh-41 (Homeobox domain-containing protein): (L4 larva Ce, in situ reporter) PMID:32814896
- ceh-44 (Homeobox protein cut-like ceh-44): (L4 larva Ce, expression assay) PMID:32814896
- ceh-48 (One cut domain family member): (L4 larva Ce, in situ reporter) PMID:32814896
- ceh-54 (Homeobox domain-containing protein): (L4 larva Ce, in situ reporter) PMID:32814896
- ceh-58 (Homeobox domain-containing protein): (L4 larva Ce, expression assay) PMID:32814896
- ceh-74 (Homeobox domain-containing protein): (L4 larva Ce, in situ reporter) PMID:32814896
- ceh-82 (Homeobox domain-containing protein): (L4 larva Ce, in situ reporter) PMID:32814896
- ceh-88 (Homeobox domain-containing protein): (L4 larva Ce, in situ reporter) PMID:32814896
- ceh-89 (Homeodomain-only protein): (L4 larva Ce, expression assay) PMID:32814896
- csk-1 (Serine-threonine/tyrosine-protein kinase catalytic domain-containing protein;Tyrosine-protein kinase csk-1): (Nematoda Life Stage, in situ reporter) PMID:12527374
- dkf-2 (Serine/threonine-protein kinase dkf-2): (Nematoda Life Stage, in situ reporter) PMID:19671928
- dmd-9 (DM domain-containing protein): (L4 larva Ce, expression assay) PMID:36454093
- eat-20 (Abnormal pharyngeal pumping eat-20): (Nematoda Life Stage, in situ reporter) PMID:10655217
- eat-4 (Major facilitator superfamily (MFS) profile domain-containing protein;putative vesicular glutamate transporter eat-4): (Nematoda Life Stage, in situ reporter) PMID:33378642; (Nematoda Life Stage, in situ reporter) PMID:24243022
- egl-13 (HMG box domain-containing protein;Transcription factor egl-13): (Nematoda Life Stage, in situ reporter) PMID:23671427
- egl-2 (Potassium voltage-gated channel protein eag): (Nematoda Life Stage, in situ reporter) PMID:10559392
- egl-46 (Transcription factor egl-46): (L3 larva Ce, in situ reporter) PMID:25395666; (L2 larva Ce, in situ reporter) PMID:25395666
- ets-5 (ETS domain-containing protein;ETS domain-containing transcription factor ets-5): (Nematoda Life Stage, in situ reporter) PMID:30890567; (Nematoda Life Stage, in situ reporter) PMID:28193866; 2 more
- eya-1 (Protein phosphatase eya-1): (Nematoda Life Stage, in situ reporter) PMID:30890567
- flp-10 (FMRF-Like Peptide): (Nematoda Life Stage, in situ reporter) PMID:15236235
- flp-11 (SPLDEEDFAPESPLQ-amide): (Nematoda Life Stage, in situ reporter) PMID:15236235
- flp-12 (FMRF-Like Peptide): (Nematoda Life Stage, in situ reporter) PMID:15236235
- flp-13 (SPSAVPLIRF-amide): (Nematoda Life Stage, in situ reporter) PMID:15236235; (Nematoda Life Stage, in situ reporter) PMID:33378642; 1 more
- flp-17 (FMRF-Like Peptide): (Nematoda Life Stage, in situ reporter) PMID:38545436; (Nematoda Life Stage, in situ reporter) PMID:15236235
- flp-19 (WANQVRF-amide): (Nematoda Life Stage, in situ reporter) PMID:15236235
- frpr-16 (G-protein coupled receptors family 1 profile domain-containing protein): (Nematoda Life Stage, in situ reporter) PMID:34465863
- frpr-18 (FMRFamide peptide receptor frpr-18): (Nematoda Life Stage, in situ reporter) PMID:27585848
- gcy-31 (Soluble guanylate cyclase gcy-31;guanylate cyclase): (Nematoda Life Stage, in situ reporter) PMID:21954162; (Nematoda Life Stage, in situ reporter) PMID:19323996
- gcy-33 (Soluble guanylate cyclase gcy-33;guanylate cyclase): (Nematoda Life Stage, in situ reporter) PMID:25505325; (Nematoda Life Stage, in situ reporter) PMID:9096403; 2 more
- gcy-9 (Receptor-type guanylate cyclase gcy-9): (Nematoda Life Stage, in situ reporter) PMID:21954162
- glb-34 (Globin domain-containing protein): (Nematoda Life Stage, in situ reporter) PMID:33184226
- glb-5 (Globin domain-containing protein): (Nematoda Life Stage, in situ reporter) PMID:19285466
- ins-1 (Insulin-like peptide INSL5): (Nematoda Life Stage, in situ reporter) PMID:17079685
- inx-19 (Innexin-19): (Nematoda Life Stage, in situ reporter) PMID:17512411; (Nematoda Life Stage, in situ reporter) PMID:23093425
- lgc-41 (Ligand-Gated ion Channel): (Nematoda Life Stage, in situ reporter) PMID:36413500
- lgc-56 (Ligand-Gated ion Channel;Ligand-gated ion channel 50): (Nematoda Life Stage, in situ reporter) PMID:34388373
- lim-7 (LIM/homeobox protein lim-7): (L4 larva Ce, in situ reporter) PMID:32814896
- lin-41 (Protein lin-41): (Nematoda Life Stage, expression assay) PMID:35622497
- mapk-15 (Mitogen-activated protein kinase 15): (Nematoda Life Stage, in situ reporter) PMID:28745435
- mgl-3 (G-protein coupled receptors family 3 profile domain-containing protein): (Nematoda Life Stage, in situ reporter) PMID:18680713; (Nematoda Life Stage, in situ reporter) PMID:33378642
- mir-791 (miscRNA): (embryo Ce, in situ reporter) PMID:27688400; (larva Ce, in situ reporter) PMID:27688400; 1 more
- mom-4 (Mitogen-activated protein kinase kinase kinase mom-4): (Nematoda Life Stage, in situ reporter) PMID:26279230
- ncs-1 (Neuronal calcium sensor 1): (Nematoda Life Stage, in situ reporter) PMID:11343658; (Nematoda Life Stage, in situ reporter) PMID:28143932
- ncx-5 (Sodium/calcium exchanger membrane region domain-containing protein): (Nematoda Life Stage, in situ reporter) PMID:23893482
- nhr-6 (Nuclear hormone receptor family member nhr-6): (Nematoda Life Stage, in situ reporter) PMID:33184226
- nhr-83 (pseudo): (Nematoda Life Stage, in situ reporter) PMID:10545240
- nlp-3 (Neuropeptide-Like Protein): (Nematoda Life Stage, in situ reporter) PMID:11717458; (Nematoda Life Stage, in situ reporter) PMID:30677018
- nlp-58 (Neuropeptide-Like Protein): (Nematoda Life Stage, in situ reporter) PMID:33945998
- oig-8 (Ig-like domain-containing protein): (Nematoda Life Stage, in situ reporter) PMID:28578929
- olrn-1 (G_PROTEIN_RECEP_F1_2 domain-containing protein): (Nematoda Life Stage, in situ reporter) PMID:17986337
- osm-9 (Ion transport domain-containing protein): (Nematoda Life Stage, in situ reporter) PMID:33378642
- pdl-1 (Phosphodiesterase delta-like protein): (Nematoda Life Stage, in situ reporter) PMID:25505325
- pef-1 (Serine/threonine-protein phosphatase with EF-hands pef-1): (Nematoda Life Stage, in situ reporter) PMID:11312268
- pitp-1 (DDHD domain-containing protein): (Nematoda Life Stage, in situ reporter) PMID:33368638
- plc-1 (1-phosphatidylinositol 4,5-bisphosphate phosphodiesterase epsilon-1;Phosphoinositide phospholipase C): (Nematoda Life Stage, in situ reporter) PMID:23887678
- pmk-3 (Mitogen-activated protein kinase pmk-3;mitogen-activated protein kinase): (Nematoda Life Stage, in situ reporter) PMID:26279230
- rdl-1 (Rentinal Degeneration 3-Like): (Nematoda Life Stage, in situ reporter) PMID:29282322
- sra-25 (Serpentine receptor class alpha-25): (Nematoda Life Stage, in situ reporter) PMID:29293491
- src-1 (Tyrosine protein-kinase src-1): (Nematoda Life Stage, in situ reporter) PMID:12527374
- srd-4 (G protein-coupled receptor): (Nematoda Life Stage, in situ reporter) PMID:29293491
- srh-7 (Serpentine Receptor, class H): (Nematoda Life Stage, in situ reporter) PMID:29293491
- srj-24 (Serpentine Receptor, class J): (Nematoda Life Stage, in situ reporter) PMID:29293491; (Nematoda Life Stage, in situ reporter) PMID:33378642
- srm-4 (Serpentine Receptor, class M): (Nematoda Life Stage, in situ reporter) PMID:29293491
- srsx-30 (G-protein coupled receptors family 1 profile domain-containing protein): (Nematoda Life Stage, in situ reporter) PMID:29293491
- srv-32 (G-protein coupled receptors family 1 profile domain-containing protein): (Nematoda Life Stage, in situ reporter) PMID:33378642; (Nematoda Life Stage, in situ reporter) PMID:29293491
- str-233 (Seven TM Receptor): (Nematoda Life Stage, in situ reporter) PMID:29293491
- tax-2 (Cyclic nucleotide-binding domain-containing protein): (Nematoda Life Stage, in situ reporter) PMID:8893026; (Nematoda Life Stage, in situ reporter) PMID:33378642
- tax-4 (Cyclic nucleotide-gated channel): (Nematoda Life Stage, in situ reporter) PMID:8893027
- tol-1 (TIR domain-containing protein): (Nematoda Life Stage, in situ reporter) PMID:26279230; (Nematoda Life Stage, in situ reporter) PMID:33378642
- trp-1 (Transient receptor ion channel domain-containing protein;Transient-receptor-potential-like protein): (Nematoda Life Stage, in situ reporter) PMID:9334401
- tyra-3 (G-protein coupled receptors family 1 profile domain-containing protein): (Nematoda Life Stage, in situ reporter) PMID:21412235
- vab-3 (Paired box protein 6 homolog): (L4 larva Ce, in situ reporter) PMID:32814896; (Nematoda Life Stage, in situ reporter) PMID:30890567
- Y55D5A.1 (Mediator complex subunit 8): (Nematoda Life Stage, in situ reporter) PMID:15693946
- zig-4 (Zwei Ig domain protein zig-4): (Nematoda Life Stage, in situ reporter) PMID:11809975

Identifier: WBbt:0003823
Parent terms: is a head neuron; is a BAG; is a embryonic cell; part of anterior ganglion (post)
